Compound: PD230600
Species: Homo sapiens
Database: Probes & Drugs

Targets (5):
- L3MBTL1 (L3MBTL histone methyl-lysine binding protein 1): biochemical pActivity 5.2
- NPC1 (NPC intracellular cholesterol transporter 1): biochemical pActivity 5.65
- RAB9A (RAB9A, member RAS oncogene family): biochemical pActivity 5.4
- RORC (RAR related orphan receptor C): biochemical pActivity 7.25
- SMN1 (survival of motor neuron 1, telomeric): biochemical pActivity 4.95
